Crossed fused renal ectopia
Homo sapiens, DisGeNET, all sources

UMLS: C1835796
Class: Finding

Score 0.1 to 0.3 (10):
APC, LRP4, RAP1A, RAP1B, KDM6A, WT1, KMT2D, DACT1, SALL4, DDX59
